# negative regulation of signal transduction (GO:0009968)

Organism: Caenorhabditis elegans
Source: WormEnrichr library GO Biological Process 2018
Set type: genes annotated to a Gene Ontology biological process

Genes (52):
- odr-7 (Nuclear hormone receptor family member odr-7)
- hda-1 (Histone deacetylase 1)
- ttx-3 (LIM/homeobox protein ttx-3)
- F59F5.3 (Protein kinase domain-containing protein)
- F09A5.2 (Putative tyrosine-protein kinase F09A5.2)
- eel-1 (HECT-type E3 ubiquitin transferase)
- ins-18 (INSulin related)
- plr-1 (putative E3 ubiquitin-protein ligase plr-1)
- kin-23 (pseudo)
- ver-1 (Protein ver-1)
- daf-2 (Insulin-like receptor subunit beta;Protein kinase domain-containing protein;receptor protein-tyrosine kinase)
- sel-10 (F-box/WD repeat-containing protein sel-10)
- sel-2 (Putative neurobeachin homolog)
- old-2 (receptor protein-tyrosine kinase)
- pptr-1 (Serine/threonine-protein phosphatase 2A regulatory subunit pptr-1)
- kin-16 (Receptor-like tyrosine-protein kinase kin-16)
- kin-15 (Receptor-like tyrosine-protein kinase kin-15;receptor protein-tyrosine kinase)
- osm-9 (Ion transport domain-containing protein)
- F11E6.8 (Protein kinase domain-containing protein;Serine-threonine/tyrosine-protein kinase catalytic domain-containing protein)
- B0252.1 (Protein kinase domain-containing protein)
- svh-2 (Tyrosine-protein kinase receptor svh-2)
- apr-1 (Adenomatous polyposis coli protein;Adenomatous polyposis coli protein-related protein 1)
- vab-1 (Ephrin receptor 1)
- pry-1 (Axin-like protein pry-1)
- clr-1 (Receptor-type tyrosine-protein phosphatase;protein-tyrosine-phosphatase)
- ver-4 (Tyrosine-protein kinase receptor ver-4)
- egl-15 (Myoblast growth factor receptor egl-15;receptor protein-tyrosine kinase)
- pvf-1 (Platelet-derived growth factor (PDGF) family profile domain-containing protein)
- flor-1 (Protein kinase domain-containing protein)
- axl-1 (Axin-like protein 1)
- gale-1 (UDP-glucose 4-epimerase)
- ins-1 (Insulin-like peptide INSL5)
- kin-9 (Protein kinase domain-containing protein)
- kin-30 (Protein kinase domain-containing protein)
- F09G2.1 (Protein kinase domain-containing protein)
- lin-18 (Inactive tyrosine-protein kinase RYK)
- R09D1.12 (Protein kinase domain-containing protein)
- sel-1 (S5 DRBM domain-containing protein)
- scd-2 (ALK tyrosine kinase receptor homolog scd-2)
- sao-1 (GYF domain-containing protein;Suppressor of aph-1)
- vav-1 (Protein vav;Protein vav-1)
- gsk-3 (Glycogen synthase kinase-3)
- old-1 (Tyrosine-protein kinase receptor old-1)
- W04G5.10 (receptor protein-tyrosine kinase)
- cam-1 (Tyrosine-protein kinase receptor cam-1)
- let-23 (Receptor tyrosine-protein kinase let-23;receptor protein-tyrosine kinase)
- W03A5.1 (Protein kinase domain-containing protein)
- ver-3 (Tyrosine-protein kinase receptor ver-3)
- lin-52 (Protein lin-52)
- kin-36 (Protein kinase domain-containing protein)
- Y50D4B.6 (receptor protein-tyrosine kinase)
- R09D1.13 (Protein kinase domain-containing protein)
